Organism: Homo sapiens
Source: miEAA, GO Annotations indirect mature

microRNAs (96):
hsa-let-7b-5p hsa-miR-1-3p hsa-miR-1206 hsa-miR-1226-3p hsa-miR-124-3p hsa-miR-1251-5p hsa-miR-125b-2-3p hsa-miR-1260b hsa-miR-1281 hsa-miR-1285-5p hsa-miR-129-5p hsa-miR-1296-5p hsa-miR-1301-5p hsa-miR-1304-3p hsa-miR-137-3p hsa-miR-145-5p hsa-miR-147a hsa-miR-147b-3p hsa-miR-183-5p hsa-miR-192-5p hsa-miR-193b-3p hsa-miR-210-3p hsa-miR-215-5p hsa-miR-216b-5p hsa-miR-222-3p
hsa-miR-2276-3p hsa-miR-24-3p hsa-miR-26b-5p hsa-miR-31-3p hsa-miR-31-5p hsa-miR-3155a hsa-miR-3155b hsa-miR-320a-3p hsa-miR-324-3p hsa-miR-342-5p hsa-miR-34a-5p hsa-miR-3613-3p hsa-miR-3622b-5p hsa-miR-3672 hsa-miR-3675-3p hsa-miR-3691-3p hsa-miR-371a-5p hsa-miR-371b-5p hsa-miR-372-5p hsa-miR-373-5p hsa-miR-423-3p hsa-miR-4284 hsa-miR-4485-5p hsa-miR-4524a-3p hsa-miR-4638-5p
hsa-miR-4639-3p hsa-miR-4651 hsa-miR-4664-5p hsa-miR-4720-5p hsa-miR-4799-3p hsa-miR-484 hsa-miR-500a-5p hsa-miR-501-3p hsa-miR-515-5p hsa-miR-517-5p hsa-miR-519d-5p hsa-miR-519e-5p hsa-miR-539-5p hsa-miR-541-3p hsa-miR-548c-3p hsa-miR-5571-3p hsa-miR-5588-5p hsa-miR-5590-5p hsa-miR-5695 hsa-miR-608 hsa-miR-615-3p hsa-miR-616-5p hsa-miR-633 hsa-miR-6502-5p hsa-miR-654-5p
hsa-miR-6737-5p hsa-miR-6741-3p hsa-miR-6742-5p hsa-miR-6747-5p hsa-miR-6769a-5p hsa-miR-6769b-5p hsa-miR-6791-3p hsa-miR-6794-3p hsa-miR-6812-5p hsa-miR-6819-5p hsa-miR-6822-3p hsa-miR-6829-3p hsa-miR-6864-3p hsa-miR-6882-3p hsa-miR-6885-3p hsa-miR-6890-3p hsa-miR-8055 hsa-miR-92a-2-5p hsa-miR-92a-3p hsa-miR-93-3p hsa-miR-99b-5p

microRNA set: mitotic DNA replication initiation (GO:1902975)
